# ZNF764 human tf ARCHS4 coexpression

Organism: Homo sapiens
Source: Enrichr library ARCHS4 TFs Coexp
Set type: genes whose expression correlates most with the named gene across public RNA-seq samples
Resource: http://amp.pharm.mssm.edu/archs4

Genes (299):
EXOSC4, COX5A, NUDT8, TRIM14, C22orf39, TMPOP1, SCAND1, NCBP2AS2, REX1BD, NXT1, CHST12, MRPL41, NDUFB10P2, GRWD1, ACY3, TIMM29, NMRAL1, MINPP1, PARP16, C19orf25, KAT8, FUT7, RCE1, SLC35A4, C1QBP,
AKR7A2, CBFA2T3, APBA3, COX18, TMC6, RP11-729L2.2, TAFAZZIN, CHIC2, NUDT14, CCDC124, MCRIP2, RP11-577H5.5, RPUSD3, ALKBH4, SSNA1, MRI1, ZNF716, SLC25A45, POLL, MYC, MRPL4, SLBP, SHKBP1, ACTBP9, NDUFS3,
MED30, STAT5A, ZNF584, NDUFB11, CNPY3, WDR73, LAT2, DHRSX, HBQ1, ITGAD, PIDD1, SLC25A15, ISYNA1, NUBP2, MRPS2, RP11-80H5.5, SLX1B, DPEP3, C19orf47, MRGBP, CDCA4, NOM1, CPT2, ADAM29, CYP3A43,
GUSBP5, GTF3A, ACBD4, PRSS21, DPH1, KCNN4, ZNF274, GLUD1P3, CYC1, ASPSCR1, THEM6, PSPHP1, ZNF324, HERC3, SGSM3, POLR3H, PIGM, FPGS, TSSC2, GRAP, SHARPIN, TMEM102, OPA3, FAM178B, SELENOH,
ZFYVE27, IMP3, HSPBP1, PRKAB1, GTPBP3, PRICKLE3, ZDHHC24, ACD, BP-2171C21.4, SLIRP-OT1, TUBB3P1, MFNG, DNAJC30, RPS6KB2, AC002310.13, CLEC11A, ATG4B, THOC6, ZNHIT2, MAP1S, TMEM160, NEURL1, RBM14-RBM4, WDR4, NAA60,
ZNF346, PITPNB, TNFRSF4, CCS, AC009237.8, NUDT22, AC213203.1, LMO2, LIMD2, TTC24, THAP7, CERS5, DEGS2, ACADS, SRSF2, VMA22, DOCK8-AS1, CHTOP, AUH, HSD17B8, SPSB3, ZFPL1, BBLN, TBCB, TBL3,
EPDR1, DLL1, LSM4, SPINK2, SLC39A3, CD320, MADCAM1, DOK3, IDH2, ZC3H6, RPUSD2, ELF4, ARMC10, RADX, MRPS34, TTC36, BCKDK, POLR1G, YIF1B, TPGS2, ASCL1, METTL26, RP11-274B21.4, TONSL, PFN1,
DHX16, AC090958.1, MIF, CDT1, RBM14, NDUFAF3, DDX54, HAGH, RPP25, BLNK, RP11-17M15.2, ZNF335, RNF130, MRPL37, RNPS1, THOC3, PRSS57, CIAO3, LRRC41, NFKBIL1, ZNF497, DNAJC1, ZNF574, RP11-76E16.2, LRSAM1,
HOXA6, WDR97, C16orf86, PAXX, SLC39A4, TBX10, MRPL57, DUT, NPFFR1, MIER2, ISCA2, ING5, ADAT3, B3GALT6, ENTREP3, MMEL1, ZKSCAN3, ZNF593, CDKN2AIP, AMDHD2, POMC, RBM42, POLD1, FADD, ZNF408,
SPATA7, TRGV5P, TBCC, TP53RK, DOK1, MED16, PSPC1, GET4, FXN, RHOT2, TUFM, TSEN54, WDR18, SPATA2L, PRXL2B, RER1, SIGIRR, TRAPPC5, RCCD1, MPLKIP, SAFB, PIN1, COMTD1, OGFOD3, KBTBD12,
EBPL, BCL7B, UQCRFS1P1, RASD1, MRPS26, CYP4V2, ASB16, ALKBH7, THOP1, SEPHS2, KLF1, CXorf38, TMEM201, ACOT4, NT5C, SDF2L1, ABHD14A, HAGHL, RP1-130G2.1, AL021546.6, FOSL1P1, GFOD2, FANCF, HPS6, FBXW12,
HACD1, DDIT4, PTRH1, GPAA1, TFR2, GALK1, KB-226F1.4, KATNBL1, RALY, SMIM1, RPP38, RDH14, RP1-283E3.4, EIF3F, EGLN2, SCIMP, FAM3A, INTS5, IDNK, CENPT, FAM216A, MCM2, ANTKMT, ZNF599
